Bothrops brazili: curated Gene Ontology annotations
Source: UniProt-GOA
Evidence codes: EXP inferred from experiment

A2-type glycerophospholipase activity (molecular function, GO:0004623)
- P0DQP9 (Basic phospholipase A2 myotoxin-I): enables, EXP PMID:18602430
- P0DUN4 (Acidic phospholipase A2 braziliase-II): enables, EXP PMID:28951306
- P0DQQ0 (Basic phospholipase A2 BbTX-III): enables, EXP PMID:19539640
- P0DUN3 (Acidic phospholipase A2 braziliase-I): enables, EXP PMID:28951306

extracellular region (cellular component, GO:0005576)
- P0DQP9: located in, EXP PMID:18602430
- P0DUN4: located in, EXP PMID:28951306
- P0DQQ0: located in, EXP PMID:19539640
- P0DTS8 (Basic phospholipase A2 homolog 2): located in, EXP PMID:19539640
- P0DUN3: located in, EXP PMID:28951306
- I6L8L6 (Basic phospholipase A2 homolog 2): located in, EXP PMID:18602430
